Organism: Danio rerio
Source: FishEnrichr library GO Molecular Function 2018
Set type: genes annotated to a Gene Ontology molecular function

Genes (13):
- cysltr1 (cysteinyl leukotriene receptor 1)
- cysltr2a (cysteinyl leukotriene receptor 2a)
- cysltr2b (cysteinyl leukotriene receptor 2b)
- gal (galanin and GMAP prepropeptide)
- galr1a (galanin receptor 1a)
- galr1b (galanin receptor 1b)
- galr2a (galanin receptor 2a)
- galr2b (galanin receptor 2b)
- ltb4r (leukotriene B4 receptor)
- ltb4r2a (leukotriene B4 receptor 2a)
- ltb4r2b (leukotriene B4 receptor 2b)
- rxfp3 (relaxin family peptide receptor 3)
- si:dkey-148a17

Gene list: galanin receptor activity (GO:0004966)
